Organism: Homo sapiens
Source: Probes & Drugs

Targets (16):
- CA13 (carbonic anhydrase 13): biochemical pActivity 7.82
- SLC12A3 (solute carrier family 12 member 3): inhibitor; drug target
- CA5A (carbonic anhydrase 5A): biochemical pActivity 6.04
- CA14 (carbonic anhydrase 14): inhibitor; biochemical pActivity 5.38
- CA1 (carbonic anhydrase 1): inhibitor; biochemical pActivity 6.52
- CA2 (carbonic anhydrase 2): biochemical pActivity 6.86; cellular pActivity 6.17
- CA4 (carbonic anhydrase 4): inhibitor; biochemical pActivity 6.71
- CA12 (carbonic anhydrase 12): inhibitor; biochemical pActivity 8.35
- CA5B (carbonic anhydrase 5B): biochemical pActivity 8.05
- NAPEPLD (N-acyl phosphatidylethanolamine phospholipase D): binding agent; biochemical pActivity 6.17
- CA9 (carbonic anhydrase 9): biochemical pActivity 7.64
- MAPT (microtubule associated protein tau): biochemical pActivity 5.15
- CA7 (carbonic anhydrase 7): inhibitor; biochemical pActivity 8.55
- SLC12A1 (solute carrier family 12 member 1): inhibitor
- CA6 (carbonic anhydrase 6): biochemical pActivity 5.87
- CA3 (carbonic anhydrase 3): biochemical pActivity 4.96

Compound: CHLORTHALIDONE
